DASH complex
Saccharomyces cerevisiae S288C, Gene Ontology annotations

A large protein complex, containing around 8-10 subunits in yeast, including Duo1p, Dam1p, Dad1p and Ask1p. The complex forms part of the outer kinetochore, associates with microtubules when the kinetochore attaches to the spindle, and plays a role in spindle attachment, chromosome segregation and spindle stability.

Identifier: GO:0042729
Synonyms: condensed nuclear chromosome kinetochore-associated DASH complex; Dam1 complex; DDD complex; Duo1p-Dam1p-Dad1p complex
Parent terms: is a nuclear protein-containing complex; part of outer kinetochore
Aspect: cellular component
Evidence codes: IBA biological aspect of ancestor; IDA direct assay; IEA electronic annotation; IPI physical interaction

Genes annotated directly (10):
- DAD1 (Dad1p): part of, IPI PMID:15632076; IDA PMID:15640796; IDA PMID:15664196; IEA; 1 more
- DAD2 (Dad2p): part of, IPI PMID:15632076; IDA PMID:15640796; IDA PMID:15664196; IEA; 1 more
- DUO1 (Duo1p): part of, IPI PMID:15632076; IDA PMID:15640796; IDA PMID:15664196; IEA; 1 more
- DAM1 (Dam1p): is active in, IDA PMID:15640796; IDA PMID:15664196 | part of, IPI PMID:15632076; IDA PMID:15640796; IDA PMID:15664196; IEA; 1 more
- SPC19 (Spc19p): part of, IPI PMID:15632076; IDA PMID:15640796; IDA PMID:15664196; IEA; 1 more
- DAD3 (Dad3p): part of, IPI PMID:15632076; IDA PMID:15640796; IDA PMID:15664196; IEA; 1 more
- DAD4 (Dad4p): part of, IPI PMID:15632076; IDA PMID:15640796; IDA PMID:15664196; IEA; 1 more
- ASK1 (Ask1p): part of, IPI PMID:15632076; IDA PMID:15640796; IDA PMID:15664196; IEA; 1 more
- SPC34 (Spc34p): part of, IPI PMID:15632076; IDA PMID:15640796; IDA PMID:15664196; IEA
- HSK3 (Hsk3p): part of, IPI PMID:15632076; IDA PMID:15640796; IDA PMID:15664196; IBA
